Organism: Bos taurus
Source: Gene Ontology annotations
Aspect: biological process
Evidence codes: IBA biological aspect of ancestor; IEA electronic annotation; ISS sequence or structural similarity

Genes annotated directly (3):
- AIF1 (allograft inflammatory factor 1): involved in, ISS
- CPSF3 (cleavage and polyadenylation specific factor 3): involved in, IEA; ISS
- MBLAC1 (metallo-beta-lactamase domain containing 1): involved in, ISS

Genes annotated directly: involved in, IEA (14):
ADAM17, ANKRD17, CNPY4, EIF4G1, FGF10, KMT2E, LSM10, LSM11, RPTOR, RRM1, RRM2, SASS6, STIL, STOX1

Genes annotated directly: involved in, IBA (5):
RGCC CCND2 CCND3 CCND1 CCNE2

Further genes annotated to more specific terms (1):
- MTBP (MDM2 binding protein)

GO term: positive regulation of G1/S transition of mitotic cell cycle
Any signaling pathway that increases or activates a cell cycle cyclin-dependent protein kinase to modulate the switch from G1 phase to S phase of the mitotic cell cycle.
Identifier: GO:1900087
Synonyms: up regulation of G1/S transition of mitotic cell cycle; up-regulation of G1/S transition of mitotic cell cycle; upregulation of G1/S transition of mitotic cell cycle
Parent terms: is a positive regulation of mitotic cell cycle phase transition; is a positive regulation of cell cycle G1/S phase transition; is a regulation of G1/S transition of mitotic cell cycle
Regulates: positively regulates G1/S transition of mitotic cell cycle
Child terms with annotated genes: traversing start control point of mitotic cell cycle (1)
